Transcription factor: ZFP62 (ZFP62 zinc finger protein)
Species: Homo sapiens
Database: ChEA3 tissue library, heart
Content: genes co-expressed with the factor in samples of this tissue

Co-expressed genes (300):
THAP12, WDR35, SF3B1, ICE1, ZSCAN12, CCNT2, LRP6, ZNF606, ZNF84, CCDC14, TPP2, SMARCAD1, DMTF1, ZNF33A, U2SURP, ICE2, ZMYM4, FUBP1, PRR14L, ZBTB33, ZNF594, CKAP5, RANBP2, TPR, ZNF737,
TNKS, TIA1, TTC17, AASDH, RFX3, ZNF146, TP53BP1, SLX4IP, PRP4K, ZNF518B, TCF12, ZBTB34, ADGRL2, WDR19, DCLRE1A, GEN1, MBTD1, ANGEL2, WDR48, ZFYVE9, TOPBP1, INTS2, OTUD3, PDS5B, HNRNPR,
XRCC5, SETD2, ZNF480, ZNF33B, ZNF623, PIK3C3, CEP162, NUDT21, RBM26, ATF7IP, NSD3, ZNF443, MIS18BP1, VEZT, ZNF138, SPIN1, PPP4R3A, APAF1, MIB1, XPO1, MAGI3, DENND11, CHD8, ZNF776, ZNF551,
TOP2B, SMAD5, WAPL, RBAK, VPS54, HNRNPH1, NCBP1, ARID2, TARBP1, REST, CHD6, DICER1, ZW10, QSER1, ETNK1, PIK3R4, ZNF660, ZSCAN9, THOC1, ERCC6L2, MLH3, FIGNL1, ZNF107, ZNF510, NIPBL,
BAZ1B, ZMYM1, SMAD2, CPSF6, ZNF616, EPC2, SELENOI, KMT5B, ZNF627, MATR3, DDX6, MEX3C, TUT4, ZSCAN29, ZNF207, SACM1L, NUP153, ZNF587, SUV39H2, PPWD1, MAPK8, ATF2, ZNF644, POLA1, ZNF426,
RBM12, CNTRL, ZGRF1, TCF20, THUMPD1, DDX17, ZNF507, ZNF286A, NBN, IREB2, NUP205, PAN3, ZNF614, DHX9, AHCTF1, EIF4B, DYNC2H1, ZNF678, PALS1, CEP95, IFT88, PANK3, TTI1, SFPQ, ZBTB24,
NFYA, CENPC, MSH6, KIAA1143, ZNF334, LARS1, WDR75, MIER3, ZNF836, USP1, CEP290, RBM27, ZNF214, STAG1, KIAA0753, ZNF43, XRCC2, PRKDC, TRMT11, NUP58, NUP160, SAXO6, ZSCAN26, POLR2B, TMED8,
FNBP1L, ZNF266, GUF1, ZIK1, UTP20, SRBD1, GXYLT1, RLF, ZNF451, PWWP2A, MSH2, LATS1, DDHD1, SUDS3, NUP155, ZNF318, TTC3, BTBD7, ABI2, ZNF445, PMS1, SMC3, ZNF749, ZNF12, MAN1A2,
DNA2, NHLRC3, ZNF681, BMPR1A, BDP1, N4BP2, ZNF195, ARFGEF1, MTNAP1, S100PBP, CCDC88A, UBN2, ZNF329, RAPGEF6, MPHOSPH9, BRIP1, MAP3K4, JMJD1C, ZNF740, LRPPRC, MSL2, ZBTB26, MED23, RUFY3, GPBP1,
SETX, KLHL23, SPICE1, UBTD2, NR2C2, BRD8, ESCO1, CGGBP1, CDC23, KCTD3, HACE1, IPO9, ADAM22, CMTR2, CDKAL1, RP11-382A20.3, VMA21, ZBTB6, SENP5, ZNF780A, HECTD1, ZNF501, HAUS6, NDC1, SECISBP2,
FMNL2, RGPD6, NRIP1, CEP57, ZNF823, LIFR, ATL2, RYK, CCDC138, POGK, ZNF300, TMPO, TNKS2, CRNKL1, TRIM33, AMER1, BCLAF1, TBC1D32, RAD21, DENND4C, ZRANB3, SIKE1, CD2AP, E2F5, RPGRIP1L,
ZNF254, ARHGAP12, SUPT20H, ZNF432, TAF9B, DZIP3, CNOT6, UBXN7, PRPF39, OGT, ZNF35, FAM135A, ETAA1, SH3YL1, SEC24B, ZFR, MTMR4, YEATS2, MIS12, ANKRD17, UBR5, SLC60A2, RBL1, SPG11, CDC7
